Phenotype: cleft palate
Species: Mus musculus
Database: Mouse Genome Informatics, Mammalian Phenotype annotations of single-gene genotypes
Description: congenital fissure of the tissues normally uniting to form the palate
Identifier: MP:0000111
Synonyms: palatoschisis
Parent terms: is a abnormal palate morphology; is a oral cleft
Child terms with annotated genes: cleft secondary palate (135); cleft primary palate (2); median cleft palate (8); non-midline cleft palate (7); complete cleft palate (5); anterior cleft palate (2)

Genes whose perturbation gives this phenotype (266):
- Golgb1: Golgb1<em33Lanyu>/Golgb1<m1Lanyu> PMID:27226319; Golgb1<m1Lanyu>/Golgb1<m1Lanyu> PMID:27226319; Golgb1<em8Lanyu>/Golgb1<em8Lanyu> PMID:27226319; 1 more
- b2b1827Clo: b2b1827Clo/b2b1827Clo
- Kif7: Kif7<b2b2254Clo>/Kif7<b2b2254Clo>
- Ift25: Ift25<tm1a(EUCOMM)Wtsi>/Ift25<tm1a(EUCOMM)Wtsi> PMID:22595669; Ift25<tm1b(EUCOMM)Wtsi>/Ift25<tm1b(EUCOMM)Wtsi> PMID:22595669
- Ptov1: Ptov1<em1(IMPC)Bay>/Ptov1<em1(IMPC)Bay>
- Haao: Haao<em1Dunw>/Haao<em1Dunw> PMID:28792876
- crn: crn/crn
- Gjb3: Gjb3<tm1.1(KOMP)Vlcg>/Gjb3<tm1.1(KOMP)Vlcg>
- Lrrc32: Lrrc32<tm1Zhli>/Lrrc32<tm1Zhli> PMID:28912269
- Top2b: Top2b<em1(IMPC)Mbp>/Top2b<em1(IMPC)Mbp>
- Hspg2: Hspg2<tm1Ref>/Hspg2<tm1Ref> PMID:10579729
- b2b3260.2Clo: b2b3260.2Clo/b2b3260.2Clo
- b2b2153.1Clo: b2b2153.1Clo/b2b2153.1Clo
- Arb2a: Arb2a<Tg(Tyr)TpNpin>/Arb2a<Tg(Tyr)TpNpin> PMID:29311329
- Qrich1: Qrich1<b2b2404Clo>/Qrich1<b2b2404Clo>
- Chrd: Chrd<tm1Emdr>/Chrd<tm1Emdr> PMID:19247433
- Ryk: Ryk<em1(IMPC)Mbp>/Ryk<em1(IMPC)Mbp>
- Sc5d: Sc5d<tm1Fdp>/Sc5d<tm1Fdp> PMID:12812989
- Tapt1: Tapt1<TgTn(sb-cHS4,Tyr)2508GOve>/Tapt1<TgTn(sb-cHS4,Tyr)2508GOve>
- lgl: lgl/lgl PMID:3406741
- Rpgrip1l: Rpgrip1l<tm1a(EUCOMM)Wtsi>/Rpgrip1l<tm1a(EUCOMM)Wtsi>
- Bpnt2: Bpnt2<tm1.2Aros>/Bpnt2<tm1.2Aros> PMID:30865697
- b2b3077Clo: b2b3077Clo/b2b3077Clo
- Nedd4: Nedd4<Gt(XA209)Byg>/Nedd4<Gt(XA209)Byg> PMID:24080509
- abn: abn/abn
- Glg1: Glg1<Gt(KST005)Byg>/Glg1<Gt(KST005)Byg> PMID:20023171
- Sos1: Sos1<tm1Dlb>/Sos1<tm1Dlb> PMID:9030684
- Gdf11: Gdf11<tm1Sjl>/Gdf11<+> PMID:24019467; Gdf11<tm2b(EUCOMM)Hmgu>/Gdf11<tm2b(EUCOMM)Hmgu>
- Wrn (Werner syndrome RecQ like helicase): Wrn<b2b3121.1Clo>/Wrn<b2b3121.1Clo>
- Rspo2: Rspo2<tm1Nuv>/Rspo2<tm1Nuv> PMID:17904116
- Tuba1a: Tuba1a<em1Rstot>/Tuba1a<em1Rstot> PMID:31386652; Tuba1a<em2Rstot>/Tuba1a<em2Rstot> PMID:31386652; Tuba1a<em1Rstot>/Tuba1a<quas> PMID:31386652
- Snx3: Snx3<tm1.1(KOMP)Vlcg>/Snx3<tm1.1(KOMP)Vlcg>
- Csgalnact1: Csgalnact1<tm1.1Migar>/Csgalnact1<tm1.1Migar> PMID:30459452
- Zic3: Zic3<tm1Bca>/Y PMID:23184148; Zic3<tm1Bca>/Zic3<tm1Bca> PMID:23184148
- Ripk4: Ripk4<tm1Pmh>/Ripk4<tm1Pmh> PMID:25430793
- Wiz: Wiz<em1Ccpcz>/Wiz<em1Ccpcz> PMID:34150743
- Impa1: Impa1<Rgsc01846>/Impa1<Rgsc01846> PMID:24554717
- Trappc10: Trappc10<b2b2613Clo>/Trappc10<b2b2613Clo>
- b2b3260Clo: b2b3260Clo/b2b3260Clo
- Lrp6: Lrp6<tm1.2Cjz>/Lrp6<tm1.2Cjz> PMID:19653321
- Kif20b: Kif20b<ddvl>/Kif20b<ddvl> PMID:29208648
- Cdk20: Cdk20<tm1.1Jegg>/Cdk20<tm1.1Jegg> PMID:28817564; Cdk20<tm1a(KOMP)Wtsi>/Cdk20<tm1a(KOMP)Wtsi> PMID:28817564; Cdk20<em1(IMPC)Bay>/Cdk20<em1(IMPC)Bay>
- Gabrb3: Gabrb3<tm1Geh>/Gabrb3<tm1Geh> PMID:9108119; Gabrb3<tm2.2Geh>/Gabrb3<tm2.2Geh> PMID:17927825
- b2b1723Clo: b2b1723Clo/b2b1723Clo
- Dlg1 (discs large MAGUK scaffold protein 1): Dlg1<tm1Taki>/Dlg1<tm1Taki> PMID:17435047
- Fzd2: Fzd2<tm1.1Nat>/Fzd2<tm1.1Nat> PMID:20940229; Fzd2<tm1.1Nat>/Fzd2<tm1.1Nat> PMID:23095888
- b2b1430Clo: b2b1430Clo/b2b1430Clo
- b2b1879Clo: b2b1879Clo/b2b1879Clo
- Tmem107: Tmem107<schlei>/Tmem107<schlei> PMID:22698544; Tmem107<tm1Lex>/Tmem107<tm1Lex> PMID:28954202
- Lgr5: Lgr5<em1(IMPC)Kmpc>/Lgr5<em1(IMPC)Kmpc>
- Kdelr2: Kdelr2<em1(IMPC)Bay>/Kdelr2<em1(IMPC)Bay>
- Adamts3: Adamts3<tm1b(KOMP)Wtsi>/Adamts3<tm1b(KOMP)Wtsi>
- ur: ur/ur
- b2b191Clo: b2b191Clo/b2b191Clo
- Satb2: Satb2<tm1(cre)Vit>/Satb2<tm1(cre)Vit> PMID:16960803; Satb2<tm1(cre)Vit>/Satb2<+> PMID:16960803
- b2b2736Clo: b2b2736Clo/b2b2736Clo
- Sp8: Sp8<tm1Smb>/Sp8<tm1Smb> PMID:23872235
- Loxl3: Loxl3<tm1.1Jgao>/Loxl3<tm1.1Jgao> PMID:26307084
- b2b2110Clo: b2b2110Clo/b2b2110Clo
- Kynu: Kynu<em1Dunw>/Kynu<em1Dunw> PMID:28792876
- Cplane1: Cplane1<b2b012Clo>/Cplane1<b2b012Clo>
- Glce: Glce<tm1Jpli>/Glce<tm1Jpli> PMID:12788935
- Gata3 (GATA binding protein 3): Gata3<tm1Gsv>/Gata3<tm1Gsv> PMID:34383890
- hpmd: hpmd/hpmd PMID:11818962
- Acvr2a (activin receptor IIA): Acvr2a<tm1Zuk>/Acvr2a<tm1Zuk> PMID:7885474
- Mnt: Mnt<tm1.1Awb>/Mnt<tm1.1Awb> PMID:15028671
- Dzip1l: Dzip1l<warpy>/Dzip1l<warpy> PMID:28530676
- Kat6a: Kat6a<tm1Avo>/Kat6a<tm1Avo> PMID:16651658
- Ckap5: Ckap5<TgTn(sb-cHS4,Tyr)2320F-1Ove>/Ckap5<TgTn(sb-cHS4,Tyr)2320F-1Ove>
- Mks1: Mks1<krc>/Mks1<krc> PMID:19776033; Mks1<hlb614>/Mks1<hlb614> PMID:21045211
- Foxi3: Foxi3<em1Ybz>/Foxi3<em1Ybz> PMID:37041148
- Lhx8: Lhx8<tm1Awan>/Lhx8<tm1Awan> PMID:15217369; Lhx8<tm1Vpa>/Lhx8<tm1Vpa> PMID:15978004
- Nsd2: Nsd2<tm1Ykan>/Nsd2<tm1Ykan> PMID:19483677
- Tmem216: Tmem216<em1Cya>/Tmem216<em1Cya> PMID:38261656
- Prtg: Prtg<em1(IMPC)Bay>/Prtg<em1(IMPC)Bay>
- Asph: Asph<tm1Jed>/Asph<tm1Jed> PMID:11773073
- Dph1: Dph1<tm1Bhr>/Dph1<tm1Bhr> PMID:14744934; Dph1<tm2Bhr>/Dph1<tm2Bhr> PMID:14744934
- Mbd6: Mbd6<tm1.1(KOMP)Vlcg>/Mbd6<tm1.1(KOMP)Vlcg>
- Bmp7: Bmp7<tm1.2Dgra>/Bmp7<tm1.2Dgra> PMID:19127565
- Tent5c (terminal nucleotidyltransferase 5C): Tent5c<tm1b(KOMP)Wtsi>/Tent5c<tm1b(KOMP)Wtsi>
- b2b1941Clo: b2b1941Clo/b2b1941Clo
- Fuz: Fuz<em1(IMPC)Mbp>/Fuz<em1(IMPC)Mbp>
- Trp53bp2: Trp53bp2<tm1Xlu>/Trp53bp2<tm1Xlu> PMID:27447114; Trp53bp2<tm1Xlu>/Trp53bp2<+> PMID:27447114
- Cdkn1c: Cdkn1c<tm1Bbd>/Cdkn1c<tm1Bbd> PMID:9136926; Cdkn1c<tm1Bbd>/Cdkn1c<+> PMID:9136926; Cdkn1c<tm1Kat>/Cdkn1c<+> PMID:19276117
- Sclt1: Sclt1<Tg(CAG-sb10)1Dla>/Sclt1<Tg(CAG-sb10)1Dla> PMID:28486600
- Grhl3 (grainyhead like transcription factor 3): Grhl3<tm1Bogi>/Grhl3<tm1Bogi> PMID:24360809
- Kcnj13: Kcnj13<tm1b(KOMP)Wtsi>/Kcnj13<tm1b(KOMP)Wtsi>
- Adamts6: Adamts6<b2b1879.1Clo>/Adamts6<b2b1879.1Clo>; Adamts6<b2b2029Clo>/Adamts6<b2b2029Clo>; Adamts6<b2b2228Clo>/Adamts6<b2b2228Clo>; 7 more
- Chst11: Chst11<tm1a(KOMP)Wtsi>/Chst11<tm1a(KOMP)Wtsi>
- Fgfr1op2: Fgfr1op2<em1(IMPC)Mbp>/Fgfr1op2<em1(IMPC)Mbp>
- Smoc1: Smoc1<Tn(sb-lacZ,GFP)IR3.PV384Jtak>/Smoc1<Tn(sb-lacZ,GFP)IR3.PV384Jtak> PMID:21194678; Smoc1<tm1a(EUCOMM)Wtsi>/Smoc1<tm1a(EUCOMM)Wtsi> PMID:21750680
- b2b2736.2Clo: b2b2736.2Clo/b2b2736.2Clo
- b2b2187.2Clo: b2b2187.2Clo/b2b2187.2Clo
- b2b2187Clo: b2b2187Clo/b2b2187Clo
- Dlx1: Dlx1<tm1Jlr>/Dlx1<tm1Jlr> PMID:9187081
- Arl6: Arl6<tm2Vcs>/Arl6<tm2Vcs> PMID:27170093
- Cramp1: Cramp1<TgTn(sb-rtTA,Tyr)2447AOve>/Cramp1<TgTn(sb-rtTA,Tyr)2447AOve>; Cramp1<em1(IMPC)Bay>/Cramp1<em1(IMPC)Bay>
- Sufu: Sufu<b2b273Clo>/Sufu<b2b273Clo>
- Cc2d2a: Cc2d2a<b2b1035Clo>/Cc2d2a<b2b1035Clo>
- pcp: pcp/pcp
- Pgap2: Pgap2<clpex>/Pgap2<clpex> PMID:21515572
- b2b1470Clo: b2b1470Clo/b2b1470Clo
- Anp32b: Anp32b<tm1Mak>/Anp32b<tm1Mak> PMID:21636789
- Strada: Strada<em1(IMPC)Bay>/Strada<em1(IMPC)Bay>
- Ddx10: Ddx10<m1J>/Ddx10<m1J> PMID:26234751
- Robo1: Robo1<b2b872Clo>/Robo1<b2b872Clo> PMID:28592524
- Slc7a7: Slc7a7<em1(IMPC)Bay>/Slc7a7<em1(IMPC)Bay> PMID:32504080
- Adgra2: Adgra2<tm1.1Vlcg>/Adgra2<tm1.1Vlcg> PMID:21282641
- Tfap2a: Tfap2a<tm1Will>/Tfap2a<tm2.1Will> PMID:25381013
- Pnn: Pnn<tm1Sps>/Pnn<tm1Sps> PMID:17654715
- Sox11: Sox11<tm1.2Vlf>/Sox11<tm1.2Vlf> PMID:20596238
- Tgfb3: Tgfb3<tm1Doe>/Tgfb3<tm1Doe> PMID:7493021; Tgfb3<tm1(cre)Vk>/Tgfb3<tm1(cre)Vk> PMID:17967447; Tgfb3<tm2(Tgfb1)Vk>/Tgfb3<tm2(Tgfb1)Vk> PMID:17967447; 2 more
- Spry2: Spry2<tm1.1Mrt>/Spry2<tm1.1Mrt> PMID:34423857
- Gldc: Gldc<b2b2679Clo>/Gldc<b2b2679Clo>
- Egfr: Egfr<tm1Rdk>/Egfr<tm1Rdk> PMID:10319864
- Colgalt1: Colgalt1<fosse>/Colgalt1<fosse> PMID:29208648
- Cyp51: Cyp51<tm1.1Bfro>/Cyp51<tm1.1Bfro> PMID:21705796
- b2b1249Clo: b2b1249Clo/b2b1249Clo
- b2b827Clo: b2b827Clo/b2b827Clo
- Nbea: Nbea<em1(IMPC)Bay>/Nbea<em1(IMPC)Bay>
- Pax6: Pax6<em1(IMPC)Mbp>/Pax6<em1(IMPC)Mbp>
- Esrp1: Esrp1<em1(IMPC)Mbp>/Esrp1<em1(IMPC)Mbp>; Esrp1<tm1.2Rpc>/Esrp1<tm1.2Rpc> PMID:32253237
- Slc35d1: Slc35d1<tm2b(EUCOMM)Hmgu>/Slc35d1<tm2b(EUCOMM)Hmgu>
- Asxl1: Asxl1<tm1.2Iaai>/Asxl1<tm1.2Iaai> PMID:24218140
- oel (open eyelids with cleft palate): oel/oel
- b2b1594Clo: b2b1594Clo/b2b1594Clo
- Cyp2c23: b2b386Clo/b2b386Clo
- b2b2153Clo: b2b2153Clo/b2b2153Clo
- Col27a1: Col27a1<em1(IMPC)Mbp>/Col27a1<em1(IMPC)Mbp>
- Pcsk5: Pcsk5<tm1b(KOMP)Mbp>/Pcsk5<tm1b(KOMP)Mbp>
- Col2a1 (collagen, type II, alpha 1): Col2a1<tm1Prc>/Col2a1<tm1Prc> PMID:7590256; Col2a1<tm1Prc>/Col2a1<+> PMID:7590256; Col2a1<Dmm>/Col2a1<Dmm> PMID:7276808; 3 more
- Zeb1: Zeb1<Tw>/Zeb1<Tw> PMID:13539273; Zeb1<Tw>/Zeb1<Tw> PMID:10669096; Zeb1<Tw>/Zeb1<Tw> PMID:21980308; 2 more
- Itgb8: Itgb8<tm1Lfr>/Itgb8<tm1Lfr> PMID:12050137
- Slmap: Slmap<Tn(sb-rtTA)2426B.SB4Ove>/Slmap<Tn(sb-rtTA)2426B.SB4Ove>; Slmap<em1(IMPC)J>/Slmap<em1(IMPC)J>
- Ermp1 (endoplasmic reticulum metallopeptidase 1): Ermp1<b2b2633Clo>/Ermp1<b2b2633Clo>
- Kdf1: Kdf1<shd>/Kdf1<shd> PMID:24075906
- Dhrs3: Dhrs3<tm1(NCOM)Mfgc>/Dhrs3<tm1(NCOM)Mfgc> PMID:24733397
- Ift140: Ift140<b2b1283Clo>/Ift140<b2b1283Clo>
- Col11a1: Col11a1<cho>/Col11a1<cho> PMID:4100752; Col11a1<em1(IMPC)Bay>/Col11a1<em1(IMPC)Bay>
- ptd: ptd/Y PMID:2230077; ptd/ptd PMID:2230077
- Irf6: Irf6<Gt(OST398253)Lex>/Irf6<Gt(OST398253)Lex> PMID:24360809
- b2b1963Clo: b2b1963Clo/b2b1963Clo
- Pax9 (paired box 9): Pax9<tm1Rbal>/Pax9<tm1Rbal> PMID:34615475
- Fbxw7: Fbxw7<tm1.1Iken>/Fbxw7<+> PMID:29386660
- Pdgfra (platelet derived growth factor receptor, alpha polypeptide): Pdgfra<tm10(Pdgfra/tor)Sor>/Pdgfra<tm10(Pdgfra/tor)Sor> PMID:12748302; Pdgfra<tm9(Pdgfra/Fgfr1)Sor>/Pdgfra<+> PMID:12748302
- Zmynd11 (zinc finger, MYND domain containing 11): Zmynd11<em1(IMPC)Wtsi>/Zmynd11<em1(IMPC)Wtsi>
- clf2: clf2/clf2 PMID:11353389
- b2b1511.2Clo: b2b1511.2Clo/b2b1511.2Clo
- b2b2588Clo: b2b2588Clo/b2b2588Clo
- Rax: Rax<tm1Mjam>/Rax<tm1Mjam> PMID:15789424; Rax<tm1.2Lwd>/Rax<tm1.2Lwd> PMID:15789424
- Focad: Focad<em1(IMPC)Bay>/Focad<em1(IMPC)Bay>
- Recql4: Recql4<tm1Glu>/Recql4<tm1Glu> PMID:15703196
- Tcof1: Tcof1<tm1Mjd>/Tcof1<+> PMID:16938878
- Myh10: Myh10<tm3.1Rsad>/Myh10<tm3.1Rsad> PMID:24825879
- Gad1: Gad1<tm1Oba>/Gad1<tm1Oba> PMID:9177246
- Dyrk2: Dyrk2<tm1.1Kyos>/Dyrk2<tm1.1Kyos> PMID:32758357
- b2b1854Clo: b2b1854Clo/b2b1854Clo
- Gpc6: Gpc6<tm1Lex>/Gpc6<tm1Lex> PMID:28696225
- Carm1: Carm1<m9Bei>/Carm1<m9Bei> PMID:23968836; Carm1<m9Bei>/Carm1<m9Bei> PMID:35736367
- b2b386.2Clo: b2b386.2Clo/b2b386.2Clo
- Twist1: Twist1<Pas>/Twist1<+> PMID:14724733
- b2b1555Clo: b2b1555Clo/b2b1555Clo
- Megf8: Megf8<b2b288Clo>/Megf8<b2b288Clo>; Megf8<b2b1702.2Clo>/Megf8<b2b1702.2Clo>; b2b1702Clo/b2b1702Clo
- Nxn: Nxn<tm1b(EUCOMM)Wtsi>/Nxn<tm1b(EUCOMM)Wtsi>; Nxn<em1(IMPC)J>/Nxn<em1(IMPC)J>
- Dlx2: Dlx2<tm1Fsh>/Dlx2<tm1Fsh> PMID:12902388
- Six2: Six2<tm3(EGFP/cre/ERT2)Amc>/Six2<tm3(EGFP/cre/ERT2)Amc> PMID:31765609
- Specc1l: Specc1l<em3Kumc>/Specc1l<em3Kumc> PMID:34302166; Specc1l<em4Kumc>/Specc1l<em4Kumc> PMID:34302166; Specc1l<em4Kumc>/Specc1l<+> PMID:34302166; 1 more
- Hacd1 (3-hydroxyacyl-CoA dehydratase 1): Hacd1<em1(IMPC)Mbp>/Hacd1<em1(IMPC)Mbp>
- Tctn2: Tctn2<tm1.1Reit>/Tctn2<tm1.1Reit> PMID:21565611
- Fbxo11: Fbxo11<Jf>/Fbxo11<Jf> PMID:17035249; Fbxo11<Mutt>/Fbxo11<Mutt> PMID:17035249
- b2b2153.2Clo: b2b2153.2Clo/b2b2153.2Clo
- Tulp3: Tulp3<m1Kflj>/Tulp3<m1Kflj> PMID:30799240
- Tbc1d32: Tbc1d32<b2b2284Clo>/Tbc1d32<b2b2284Clo>; Tbc1d32<b2b2596Clo>/Tbc1d32<b2b2596Clo>; Tbc1d32<em1(IMPC)J>/Tbc1d32<em1(IMPC)J>
- Efna5: Efna5<tm1Ddmo>/Efna5<tm1Ddmo> PMID:11089974
- Wdfy3: Wdfy3<em1(IMPC)Mbp>/Wdfy3<em1(IMPC)Mbp>
- Lasp1: Lasp1<Tg(Col1a1-lacZ)1Ngma>/Lasp1<Tg(Col1a1-lacZ)1Ngma> PMID:19378260
- Tpbpa: b2b1247Clo/b2b1247Clo
- Midn: Midn<Tg(Tyr)2261EOve>/Midn<Tg(Tyr)2261EOve>
- Prickle1: Prickle1<b2b019Clo>/Prickle1<b2b019Clo>; Prickle1<tm1.2Asw>/Prickle1<tm1.2Asw> PMID:25190059
- b2b2821Clo: b2b2821Clo/b2b2821Clo
- Efnb2: Efnb2<tm1Henk>/Efnb2<+> PMID:21539827; Efnb2<tm1Henk>/Efnb2<tm1Henk> PMID:21539827
- Pitx2: Pitx2<tm1Jfm>/Pitx2<tm1Jfm> PMID:10499585; Pitx2<tm2.1Jfm>/Pitx2<tm2.1Jfm> PMID:11493526
- Slc13a4: Slc13a4<tm1a(EUCOMM)Wtsi>/Slc13a4<tm1a(EUCOMM)Wtsi> PMID:26292834
- Vax1: Vax1<tm1Grl>/Vax1<tm1Grl> PMID:10601035; Vax1<tm1Pgr>/Vax1<tm1Pgr> PMID:10601036; Vax1<tm1Pgr>/Vax1<tm1Pgr> PMID:28771384
- Rpl38: Rpl38<Tss>/Rpl38<+> PMID:10889952
- Kifbp: Kifbp<tm1a(KOMP)Wtsi>/Kifbp<tm1a(KOMP)Wtsi>
- Fgfr2: Fgfr2<tm1.1Dsn>/Fgfr2<tm1.1Dsn> PMID:10631169; Fgfr2<tm3Dsn>/Fgfr2<tm3Dsn> PMID:11180951; Fgfr2<tm1Schl>/Fgfr2<tm1Schl> PMID:17132737; 1 more
- b2b1511Clo: b2b1511Clo/b2b1511Clo
- Pcgf3: Pcgf3<em1(IMPC)Bay>/Pcgf3<em1(IMPC)Bay>
- Vangl2: Vangl2<em1(IMPC)Mbp>/Vangl2<em1(IMPC)Mbp>
- Efnb1: Efnb1<tm1Rha>/Y PMID:12919674; Efnb1<tm1Rha>/Efnb1<tm1Rha> PMID:12919674; Efnb1<tm1.1Rha>/Efnb1<tm1.1Rha> PMID:12919674
- Chrnb1: Chrnb1<em1(IMPC)Bay>/Chrnb1<em1(IMPC)Bay>
- Sdccag8: Sdccag8<tm1e(EUCOMM)Wtsi>/Sdccag8<tm1e(EUCOMM)Wtsi> PMID:25088364
- Trp63: Trp63<tm1Sin>/Trp63<tm1Sin> PMID:25358290; Trp63<tm1Cmis>/Trp63<+> PMID:23108156; Trp63<tm3Aam>/Trp63<+> PMID:23775923; 4 more
- Msx1 (msh homeobox 1): Msx1<tm1Rilm>/Msx1<tm1Rilm> PMID:34615475; Msx1<tm1b(KOMP)Wtsi>/Msx1<tm1b(KOMP)Wtsi>
- Cep97: Cep97<tm1.1(KOMP)Vlcg>/Cep97<tm1.1(KOMP)Vlcg>
- b2b1511.1Clo: b2b1511.1Clo/b2b1511.1Clo
- Wdpcp: Wdpcp<cys40>/Wdpcp<cys40> PMID:24302887; Wdpcp<tm1.1Clo>/Wdpcp<tm1.1Clo> PMID:24302887
- Tbx1: Tbx1<tm1Bem>/Tbx1<tm1Bem> PMID:15190012; Tbx1<tm1Bld>/Tbx1<tm1Bld> PMID:19247433; Tbx1<m1Jlk>/Tbx1<m1Jlk> PMID:19247433; 2 more
- Ift56: Ift56<em1(IMPC)J>/Ift56<em1(IMPC)J>
- Chuk: Chuk<tm1.1Mpa>/Chuk<tm1.1Mpa> PMID:17351639
- B9d1: B9d1<tm1a(EUCOMM)Wtsi>/B9d1<tm1a(EUCOMM)Wtsi> PMID:21763481
- Wnt9b: Wnt9b<tm1.1Amc>/Wnt9b<tm1.1Amc> PMID:16054034
- Wbp11 (WW domain binding protein 11): Wbp11<em1Gcha>/Wbp11<+> PMID:33276377
- Barx1: Barx1<tm1Shiv>/Barx1<tm1Shiv> PMID:22084104
- Rab34: Rab34<tm1b(EUCOMM)Hmgu>/Rab34<tm1b(EUCOMM)Hmgu>
- Fras1: Fras1<rdf>/Fras1<rdf> PMID:26813283
- Krt14: Krt14<tm1.1(KOMP)Vlcg>/Krt14<tm1.1(KOMP)Vlcg>
- Mirc1: Mirc1<tm1.2Tyj>/Mirc1<tm1.2Tyj> PMID:26029871; Mirc1<tm4.1Aven>/Mirc1<tm4.1Aven> PMID:26029871
- Acan: Acan<cmd>/Acan<cmd> PMID:632744; Acan<cmd>/Acan<cmd> PMID:1952601; Acan<cmd-Bc>/Acan<cmd-Bc> PMID:10594233; 1 more
- Pitx1: Pitx1<tm1Rsd>/Pitx1<tm1Rsd> PMID:10049363
- Papss2 (3'-phosphoadenosine 5'-phosphosulfate synthase 2): Papss2<bm>/Papss2<bm> PMID:6119797
- b2b2739Clo: b2b2739Clo/b2b2739Clo
- Jag2 (jagged 2): Jag2<tm2.2Grid>/Jag2<tm2.2Grid> PMID:20533406
- Cilk1 (ciliogenesis associated kinase 1): Cilk1<tm1a(KOMP)Mbp>/Cilk1<tm1a(KOMP)Mbp> PMID:24853502
- Dnm2: Dnm2<b2b2159Clo>/Dnm2<b2b2159Clo>
- Gbx2 (gastrulation brain homeobox 2): Gbx2<tm1.1Mrt>/Gbx2<tm1.1Mrt> PMID:15996652
- Mut1679: Mut1679/Mut1679<+>
- Oca2: Oca2<p-cp>/Oca2<p-cp>; Oca2<p-4THO-II>/Oca2<p-4THO-II> PMID:8389469; Oca2<p-4THO-II>/Oca2<p-8FDFoD> PMID:8389469; 3 more
- Eya4: Eya4<TgTn(Prm1-sb10,sb-Tyr)1739AOve>/Eya4<TgTn(Prm1-sb10,sb-Tyr)1739AOve>
- Alx1: Alx1<em1Jian>/Alx1<em1Jian> PMID:35127681
- b2b3077.2Clo: b2b3077.2Clo/b2b3077.2Clo
- Pigv: Pigv<b2b2859Clo>/Pigv<b2b2859Clo>
- b2b2815Clo: b2b2815Clo/b2b2815Clo
- Foxe1: Foxe1<tm1Rdl>/Foxe1<tm1Rdl> PMID:9697704
- Tbx10: Tbx10<Dc>/Tbx10<+> PMID:6230750; Tbx10<Dc>/Tbx10<Dc> PMID:5297683
- Trps1: Trps1<tm1.1Shiv>/Trps1<tm1.1Shiv> PMID:31130868
- b2b2362.2Clo: b2b2362.2Clo/b2b2362.2Clo
- Hesx1: Hesx1<em1(IMPC)J>/Hesx1<em1(IMPC)J>
- Gli3: Gli3<Xt-J>/Gli3<Xt-J> PMID:9006072; Gli3<Pdn>/Gli3<Pdn> PMID:7202526
- Ror2: Ror2<tm1Gdy>/Ror2<tm1Gdy> PMID:10700181; Ror2<em1(IMPC)Mbp>/Ror2<em1(IMPC)Mbp>
- Pfdn1: Pfdn1<em1(IMPC)J>/Pfdn1<em1(IMPC)J>
- Plod3: Plod3<ugli>/Plod3<ugli> PMID:29208648
- Mybphl: Mybphl<tm1b(KOMP)Wtsi>/Mybphl<tm1b(KOMP)Wtsi>
- Tgds: Tgds<bub>/Tgds<bub> PMID:29208648
- Casp3 (caspase 3): Casp3<hith2>/Casp3<hith2> PMID:21515572
- Inpp5e: Inpp5e<tm1.2Ssch>/Inpp5e<tm1.2Ssch> PMID:19668215
- b2b2110.2Clo: b2b2110.2Clo/b2b2110.2Clo
- Pkdcc: Pkdcc<tm1.1Mask>/Pkdcc<tm1.1Mask> PMID:19465597
- Qsox1: Qsox1<b2b2673Clo>/Qsox1<b2b2673Clo>
- pc: pc/pc PMID:13525591
- Plxnd1: Plxnd1<b2b1863Clo>/Plxnd1<b2b1863Clo>; Plxnd1<b2b3150Clo>/Plxnd1<b2b3150Clo>
- Rgl1 (ral guanine nucleotide dissociation stimulator,-like 1): Rgl1<em1(IMPC)Mbp>/Rgl1<em1(IMPC)Mbp>
- Hoxa2: Hoxa2<tm1(tetO)Mllo>/Hoxa2<tm1Grid> PMID:11578867
- Edn1: Edn1<tm1Utj>/Edn1<tm1Utj> PMID:8152482
- Lrp2 (low density lipoprotein receptor-related protein 2): Lrp2<27SH>/Lrp2<27SH> PMID:22555591
- Slc32a1: Slc32a1<tm1Yyan>/Slc32a1<tm1Yyan> PMID:17418495
- Wnt5a: Wnt5a<b2b3077.1Clo>/Wnt5a<b2b3077.1Clo>
- Dnmt3b: Dnmt3b<em1(IMPC)Mbp>/Dnmt3b<em1(IMPC)Mbp>
- Fgfr1: Fgfr1<tm2Jrt>/Fgfr1<tm2Jrt> PMID:12514106; Fgfr1<tm9.1Sor>/Fgfr1<tm9.1Sor> PMID:26341559
- Fgf9 (fibroblast growth factor 9): Fgf9<tm1Dor>/Fgf9<tm1Dor> PMID:11493531; Fgf9<tm1b(KOMP)Wtsi>/Fgf9<tm1b(KOMP)Wtsi>
- Smad7: Smad7<Gt(YHC053)Byg>/Smad7<Gt(YHC053)Byg> PMID:23011393
- Ap2b1: Ap2b1<TgTn(sb-cHS4,Tyr)2343AOve>/Ap2b1<TgTn(sb-cHS4,Tyr)2343AOve>; Ap2b1<Tg(Tyr)427Ove>/Ap2b1<Tg(Tyr)427Ove> PMID:20500056; Ap2b1<b2b2321Clo>/Ap2b1<b2b2321Clo>; 1 more
- Pcnt: Pcnt<Gt(RRU388)Byg>/Pcnt<Gt(RRU388)Byg> PMID:25220058
- Memo1 (mediator of cell motility 1): Memo1<m1Will>/Memo1<m1Will> PMID:26746790
- Vegfa: Vegfa<tm1Pec>/Vegfa<tm1Pec> PMID:12539040
- b2b2362Clo: b2b2362Clo/b2b2362Clo
- Foxc2: Foxc2<tm1Blh>/Foxc2<tm1Blh> PMID:9106663
- b2b842Clo: b2b842Clo/b2b842Clo
- Nprl3: Nprl3<tm1.1Drhi>/Nprl3<tm1.1Drhi> PMID:22538705
- Atp6v0a1: Atp6v0a1<em2Hisa>/Atp6v0a1<em2Hisa> PMID:33833240
- Nabp2: Nabp2<tm1.2Nfel>/Nabp2<tm1.2Nfel> PMID:22940690; Nabp2<tm1.2Kkha>/Nabp2<tm1.2Kkha> PMID:23408915
- Amt: Amt<em1(IMPC)Tcp>/Amt<em1(IMPC)Tcp>
- Wdr19: Wdr19<twto>/Wdr19<twto> PMID:22228095
- Ccp110: Ccp110<tm1.2Asw>/Ccp110<tm1.2Asw> PMID:26965371
- b2b3121Clo: b2b3121Clo/b2b3121Clo

Further genes annotated to more specific terms (83):
Hhat Nosip Cacna1s Sim2 Rcan2 Fst Sox9 Shox2 Ift88 Luzp1 Fgf18 Grb2 Snai2 Crebbp Rfng srt Rad23b Hyal2 Eya1 Gsk3b Arhgap29 Gas1 Ift172 Far Foxf2
Inhba Pdgfc Sox2 Gli2 am Eh Ryr1 Rere Sfn cycsp Flna Crk Ptch1 Pds5a Pbx1 Tbx22 Cask Ntn1 Skor2 Mn1 sho Gab1 Ccn2 Crkl Sox5
Runx2 Tbx2 Hs2st1 Cdk13 Pak1ip1 Zfhx4 Br Tgfbr3 pad Dlx5 Ihh Osr2 Prdm16 Sh3pxd2a Sumo1 Phc1 Kcnj2 Jmjd6 Prrx1 Chd7 Gskip Itgav Dhcr7 Pds5b Tgfb2
Ednrb Fgf10 Bnc2 Hand2 Fign Meox2 Tbx3 Ctnnbip1
